# secretory granule membrane

Organism: Canis lupus familiaris
Source: Gene Ontology annotations
Aspect: cellular component
Evidence codes: IBA biological aspect of ancestor; IEA electronic annotation; ISS sequence or structural similarity

The lipid bilayer surrounding a secretory granule.

Genes annotated directly (6):
- DBH (dopamine beta-hydroxylase): is active in, IBA | located in, IEA; ISS
- ICA1L (islet cell autoantigen 1 like): is active in, IBA
- ITPR2 (inositol 1,4,5-trisphosphate receptor type 2): is active in, IBA
- MOXD1 (monooxygenase DBH like 1): is active in, IBA | located in, IEA
- MOXD2 (monooxygenase DBH like 2): is active in, IBA | located in, IEA
- SLC30A8 (solute carrier family 30 member 8): is active in, IEA | located in, IEA

Genes annotated directly: located in, IEA (7):
- RAB26 (RAB26, member RAS oncogene family)
- SCG3 (secretogranin III)
- SLC30A5 (solute carrier family 30 member 5)
- SYCN (syncollin)
- TCIRG1 (T cell immune regulator 1, ATPase H+ transporting V0 subunit a3)
- TMED10 (transmembrane p24 trafficking protein 10)
- TMEM184A (transmembrane protein 184A)

Further genes annotated to more specific terms (39):
- ANXA11 (annexin A11)
- ANXA3 (annexin A3)
- ANXA4 (annexin A4)
- ANXA6 (annexin A6)
- ANXA7 (annexin A7)
- ANXA8L1 (annexin A8-like 1)
- ATP8A1 (ATPase phospholipid transporting 8A1)
- CAV1 (caveolin 1)
- CCDC136 (coiled-coil domain containing 136)
- CUZD1 (CUB and zona pellucida like domains 1)
- CYB561 (cytochrome b561)
- DNAJC5 (DnaJ heat shock protein family (Hsp40) member C5)
- EQTN (equatorin)
- GP2 (glycoprotein 2)
- IZUMO1 (izumo sperm-oocyte fusion 1)
- LOC102156626 (membrane cofactor protein-like)
- PCSK4 (proprotein convertase subtilisin/kexin type 4)
- PKDREJ (polycystin family receptor for egg jelly)
- PLA1A (phospholipase A1 member A)
- SCAMP1 (secretory carrier membrane protein 1)
- SERPINA5 (serpin family A member 5)
- SLC11A1 (solute carrier family 11 member 1)
- SLC17A9 (solute carrier family 17 member 9)
- SLC30A2 (solute carrier family 30 member 2)
- SNCA (synuclein alpha)
- SPACA1 (sperm acrosome associated 1)
- SPACA3 (sperm acrosome associated 3)
- SPACA4 (sperm acrosome associated 4)
- SRI (sorcin)
- STXBP2 (syntaxin binding protein 2)
- SYT1 (synaptotagmin 1)
- SYT2 (synaptotagmin 2)
- TEKT3 (tektin 3)
- TMEM190 (transmembrane protein 190)
- TMEM95 (transmembrane protein 95)
- TRIP11 (thyroid hormone receptor interactor 11)
- USP8 (ubiquitin specific peptidase 8)
- VAMP8 (vesicle associated membrane protein 8)
- VPS13C (vacuolar protein sorting 13 homolog C)

Identifier: GO:0030667
Parent terms: is a cytoplasmic vesicle membrane; is a bounding membrane of organelle; part of secretory granule
Child terms with annotated genes: acrosomal membrane (17); platelet alpha granule membrane (1); dense core granule membrane (1); chromaffin granule membrane (14); zymogen granule membrane (9); tertiary granule membrane (1)
